positive regulation of respiratory burst involved in inflammatory response (GO:0060265)
Homo sapiens, miEAA, GO Annotations indirect mature

microRNAs (44):
- hsa-miR-122b-5p
- hsa-miR-2682-5p
- hsa-miR-6893-5p
- hsa-miR-34b-5p
- hsa-miR-648
- hsa-miR-6840-3p
- hsa-miR-4486
- hsa-miR-4770
- hsa-miR-4649-5p
- hsa-miR-1827
- hsa-miR-7703
- hsa-miR-548at-5p
- hsa-miR-3160-3p
- hsa-miR-652-3p
- hsa-miR-4793-3p
- hsa-miR-766-3p
- hsa-miR-4252
- hsa-miR-449c-5p
- hsa-miR-143-3p
- hsa-miR-22-3p
- hsa-miR-874-5p
- hsa-miR-6512-3p
- hsa-miR-6511a-5p
- hsa-miR-193b-5p
- hsa-miR-142-3p
- hsa-miR-508-5p
- hsa-miR-335-5p
- hsa-miR-4487
- hsa-miR-6808-5p
- hsa-miR-6806-5p
- hsa-miR-1910-3p
- hsa-miR-661
- hsa-miR-940
- hsa-miR-6088
- hsa-miR-4708-5p
- hsa-miR-6849-3p
- hsa-miR-4477a
- hsa-miR-558
- hsa-miR-501-5p
- hsa-miR-939-3p
- hsa-miR-186-5p
- hsa-miR-6729-5p
- hsa-miR-6789-3p
- hsa-miR-6720-5p
